CREB3L4 (cAMP responsive element binding protein 3 like 4)
Homo sapiens, ChEA3 tissue library, urinary

Content: genes co-expressed with the factor in samples of this tissue

Co-expressed genes (300):
SCGB1D4, SCGB2A1, BEX5, SPDEF, SCGB2A2, AQP5, RP11-790I12.6, OBP2B, CAMP, GLYATL2, LEFTY1, RCOR2, WIF1, MUTYH, MEX3A, FOXA2, CCNA1, MTA3, RP11-793H4.1, RP11-1267H10.4, KCNH3, NASP, CCNB1IP1, SELENOV, PPOX,
ZMAT4, CPLX2, TRIM45, C20orf96, SCGB1D1, MAGEF1, ELAPOR1, JPH4, RP11-704M14.2, BCL9, AC007136.1, MROH2A, SINHCAF, EFNA4, TGIF2, MAGED4B, STMN1, COL26A1, COPG2, GLT1D1, TMSB15A, TFF3, MDK, ZNF692, CA11,
UGT2B11, ETV4, ZNF773, QARS, SSR2, CRYBA4, RPL22, VASH2, SALL4, IP6K2, THYN1, RPL17, TEAD2, STX18, CRYBB1, XRCC1, COL9A1, SOHLH1, PSIP1, HNRNPA1, FAHD2B, BUD13, APEX1, GPC2, DTNA,
RPS27P25, RPL3, RPL35A, BEX1, DPP10, HAPLN4, VANGL2, RMI2, TCF7L1, SMARCD1, RNF122, LARP7, ENPP7P11, RPL39L, H3-3A, CHST10, PHC1, PROSER1, EFNB3, FUS, PSME3IP1, FAHD2A, NFYB, UPF3A, NAP1L1,
EIF3L, LPAR2, B4GALNT4, TTC31, SSBP3, CRIPTOP7, EIF3F, SCG5, MARCKSL1, FAHD2CP, ANP32E, SETDB1, SALL2, GBA1LP, PABPN1, RP11-673C5.1, MND1, INPP5F, SNTG2, ZC4H2, CACNA2D2, MAMSTR, RPS28P7, KDM2B, BRSK1,
HMGB2, ZCCHC3, ESR1, EXTL2, NKAIN1, HNRNPH3, IGDCC3, RPL31, PTOV1, FOXRED1, PROKR1, COL13A1, MFAP2, GPR173, KCNN1, B4GALNT3, SEPHS1, LRRN1, TCEAL5, ZBTB12, RFC4, MACROH2A2, ING4, HNRNPDL, CTPS2,
FBN3, PBX2, PLPPR3, CDK5RAP3, DKKL1, RTF1, PDZD4, RP11-618I10.3, CDO1, PRSS50, LIG1, MXD3, MEF2B, TEKT3, TMEM132D, ZNF663P, GYG2, EHMT2, ATAT1, LYPD1, PTMA, PAFAH1B3, BOD1, SLC29A2, PTMS,
AKAP8L, CLK2, BNIP3P9, ZMYM3, CCDC77, WASHC1, CACNB3, IGF2BP2, REC8, PIMREG, RP11-468N14.7, ZSCAN1, HNRNPA0, CATSPER4, PRR36, PATZ1, FAIM2, ZNF496, PRSS46P, YPEL1, NNAT, EYA2, UGT1A6, IGSF1, KHDRBS1,
RPS12, FZD7, PDIA2, HHATL, CRABP1, PIANP, TEKT2, EIF2D, MRFAP1L1, CBX1, PCED1A, GRID2, HNRNPD, CCDC74A, ARHGAP33, PNPLA5, UNCX, ST8SIA2, TRIM71, RPS3A, TERF1, PMF1, GPX7, WDR6, WASF3,
KNDC1, TMEM39B, SYNGAP1, NRM, CCDC74B, DYNLT2B, FANCG, M1AP, SLC7A3, DLX5, UPF3B, ZNF202, KLHL12, ZNF423, ZNF3, KIF22, RP5-1025A1.2, MSI1, RP11-618I10.1, SCNN1D, CENPH, SPSB4, COL9A2, ANO8, RPS24,
PAK1, IHH, DGKK, EFS, MLF1, SNRPE, PSRC1, TRA2A, TTF1, RP11-468N14.5, CEBPZ, DPH5, PMS1, TAFA4, RPS20, ZNF517, NLGN4X, SEPTIN3, AP4M1, SEC11A, NIF3L1, RP11-524C21.1, DNALI1, RPS3, HTR1F,
RPL11, CNTROB, HOXD11, CWC27, CNTNAP2, FOXH1, UBE2E3, ITM2C, PPP1R1B, KLK14, RP11-694I15.7, CRIPTO, OLFM2, ILF3, PLCH1, GOLGA2P7, KLHL14, GNB3, AC093838.4, CIB2, RPL27A, PNN, AL513523.1, AL513523.2, ALKBH2
